endometrial stromal sarcoma
Xenopus laevis, Alliance of Genome Resources disease annotations

An endometrial stromal tumor that has material basis in connective tissue.

Identifier: DOID:4226
Synonyms: endometrial stromal sarcoma, high grade; endometrial stromal sarcomas; ESS; undifferentiated endometrial sarcoma
Parent terms: is a endometrial stromal tumor; is a Complex and Mixed Neoplasms
Evidence codes: IEA electronic annotation

Associated genes (2):
- kit.L (KIT proto-oncogene receptor tyrosine kinase L homeolog): marker via orthology, IEA based on KIT (Hsa)
- kit.S (KIT proto-oncogene receptor tyrosine kinase S homeolog): marker via orthology, IEA based on KIT (Hsa)
